GO term: regulation of microglial cell activation
Species: Bos taurus
Database: Gene Ontology annotations
Description: Any process that modulates the frequency, rate or extent of microglial cell activation.
Identifier: GO:1903978
Parent terms: is a regulation of macrophage activation; is a regulation of neuroinflammatory response
Regulates: regulates microglial cell activation
Child terms with annotated genes: negative regulation of microglial cell activation (3); positive regulation of microglial cell activation (1)
Aspect: biological process
Evidence codes: IEA electronic annotation; ISS sequence or structural similarity

Genes annotated directly (1):
- CALHM2 (calcium homeostasis modulator family member 2): involved in, ISS; IEA

Further genes annotated to more specific terms (4):
LDLR, TREM2, GRN, NR1D1
